GO term: hypoxanthine dehydrogenase activity
Species: Canis lupus familiaris
Database: Gene Ontology annotations
Description: Catalysis of the reaction: hypoxanthine + NAD+ + H2O = xanthine + NADH + H+.
Identifier: GO:0070674
Parent terms: is a oxidoreductase activity, acting on CH or CH2 groups, NAD or NADP as acceptor
Aspect: molecular function
Evidence codes: IEA electronic annotation

Genes annotated directly (1):
- XDH (xanthine dehydrogenase): enables, IEA
